Organism: Candida albicans SC5314
Source: Gene Ontology annotations
Aspect: cellular component
Evidence codes: IBA biological aspect of ancestor; IMP mutant phenotype

Genes annotated directly (3):
- VAM6: part of, IMP PMID:38755250; IBA
- VPS41 (Vps41p): part of, IMP PMID:38755250; IBA
- YPT72 (Rab family GTPase): part of, IMP PMID:38755250

Genes annotated directly: part of, IBA (5):
CAALFM_C602720CA CAALFM_C603520CA PEP3 VPS11 VPS16

GO term: HOPS complex
A multimeric protein complex that associates with the vacuolar membrane, late endosomal (multivesicular body) and lysosomal membranes. HOPS is a tethering complex involved in vesicle fusion.
Identifier: GO:0030897
Parent terms: is a membrane protein complex; is a vesicle tethering complex
